GO term: RNA polymerase I assembly
Species: Macaca mulatta
Database: Gene Ontology annotations
Description: The aggregation, arrangement and bonding together of a set of components to form the eukaryotic RNA polymerase I complex.
Identifier: GO:1990113
Synonyms: DNA-directed RNA polymerase I complex assembly; RNA Polymerase I complex assembly
Parent terms: is a protein-containing complex assembly
Aspect: biological process
Evidence codes: IBA biological aspect of ancestor

Genes annotated directly (1):
- PFDN5 (prefoldin subunit 5): involved in, IBA
